GO term: receptor internalization
Species: Caenorhabditis elegans
Database: Gene Ontology annotations
Description: A receptor-mediated endocytosis process that results in the movement of receptors from the plasma membrane to the inside of the cell. The process begins when cell surface receptors are monoubiquitinated following ligand-induced activation. Receptors are subsequently taken up into endocytic vesicles from where they are either targeted to the lysosome or vacuole for degradation or recycled back to the plasma membrane.
Identifier: GO:0031623
Parent terms: is a receptor-mediated endocytosis
Child terms with annotated genes: G protein-coupled receptor internalization (1)
Aspect: biological process
Evidence codes: IBA biological aspect of ancestor

Genes annotated directly (1):
- hgrs-1 (Hepatocyte growth factor-regulated tyrosine kinase substrate): involved in, IBA

Further genes annotated to more specific terms (1):
- arr-1 (Beta-arrestin arr-1)
